Gene set: PMC10350077-media-4.xlsx-Neuron Phospho Down 500 EnrichR-Gene Symbol
Species: Homo sapiens
Database: Enrichr library Rummagene signatures
Study: PMC10350077
Set type: gene sets mined from supplementary tables of open-access papers
Resource: https://rummagene.com/

Labelled down (1986):
EDC4 ZNFX1 UBR1 EPB41L5 NCOA7 DYNC1I2 PBX2 EEF1AKMT2 SHISA6 HCN3 PLCL2 WDR26 NT5C1B-RDH14 LPGAT1 CANX CCT6A UFL1 IQSEC3 DMXL2 RERE GTPBP1 SCAP KLHL41 ICAM1 FYTTD1
SPG11 HBP1 PPP2R5B SHROOM3 UGCG NUP35 UNC13A HSP90AA1 SPRY4 RPS6 SKAP2 BSG NUP214 HSPBP1 CTPS1 HIP1 TAS2R31 H1-4 SRGAP2 HERC2 RCOR3 LDB1 ARPP19 MANBA MB21D2
SMARCAD1 ANKRD31 KDM1A MKI67 LUC7L PLA2G4D CRTC3 AHDC1 LARGE2 CELF2 PRPF8 ARHGEF7 NOL6 STX1A ADGRB3 ZNF646 EEF1D ZEB1 SLC8A2 CADPS DEK NSD3 THUMPD1 NEU4 SCAF8
SPECC1L STMN1 MYH11 ELAVL4 CACNB1 XPR1 NUMA1 LIG3 SSBP4 JADE2 MYH8 GPRC5B FRMPD2 VSX2 SYN1 ARHGEF12 YWHAG ENO2 SUGT1 BICD1 CBL ARHGAP31 SCN2A ZNF607 PSG4
EXO1 SMPD3 PHYHIPL VAV2 HDLBP SLC12A2 INTS1 CTNNB1 CNTNAP3B CARHSP1 VAT1L TGFBRAP1 MYCBP2 MAP3K3 MYH6 NKX6-1 TFIP11 FRMPD3 ARHGAP32 PHOSPHO1 RBM15 SNAPC1 NCBP3 RNPS1 PDE4D
MTMR2 TBC1D24 PTPRN2 MTMR9 SH3BP5L NPDC1 HNRNPCL2 APPL1 APC2 CARS1 DRC8 CSMD2 EPHB3 SLC15A1 TMEM200A PPP4R2 FYN RIF1 LYST MYH10 HNRNPCL4 MYO9A PPP1R1C PSMD2 SMARCA4
FMN2 SPAST USP39 DENND4A KDM5A MBD1 RAB11FIP5 PRKAB2 TBXA2R GRAMD1C DNAJB2 YAF2 EEF1B2 HNRNPA2B1 HSP90B1 ELMOD3 METTL2A ZNF679 LIN28B MCF2L SUN2 RBM12B KNOP1 TNFRSF1B RAI14
PGRMC1 IL1A RYR3 ADRM1 TRPM2 CFAP46 CFL1 DIP2B DSP WRNIP1 NECAB1 LIMA1 DNAJC6 SNX17 PLCH2 TRA2A ATF2 LCOR LARP1B CLIP1 SNW1 PCSK9 RRAS2 DLGAP3 PEX1
HECW2 ALOX12B KIAA0513 INO80 MYL12B DPYSL3 RUNX1T1 SRSF9 LBR ATP6V0A2 IGFN1 SYNE2 TBC1D9B RUSF1 RINT1 NUDC BIN1 AIDA UBE2E1 DNHD1 MDGA2 C3 HSP90AA4P CT55 BTBD8
GOLGB1 H2BC26 EIF3J LARP4B SSBP3 CNOT12 MCOLN1 MAVS OBSCN RASAL2 NDEL1 BSDC1 RBM25 ABCC1 UTRN GPS1 EIF4EBP2 CCDC150 MAP1B SRSF4 VPS13C NRG1 CCDC178 HDAC2 APBB1IP
EXOC7 NT5E EPN2 CAMSAP2 EGLN1 NEFM TGOLN2 PTPRF PLPPR3 SNX11 AHRR HUWE1 ANKRD50 ST13P4 PFDN4 RPS2 MICAL1 INPP5F TNFRSF11B ZNF608 ZNF775 ARMCX3 CSNK2B ACIN1 HNRNPUL2
GRM8 CIRBP DNAJC8 RANBP3 COL11A1 KLHL42 MAP4 ARRB1 R3HDM2 SLC35F4 DEFA5 CST9LP1 SH3RF2 TMEM132A PPP2R3A AHCYL2 NACA BMP2K SRRM2 HELB VPS54 STEAP2 FAM177A1 ASB10 SAMD4B
PCDH10 STUB1 SCN3A IRAK3 SYNM ROBO1 RPLP0P6 SRC XPC RBMX2 OSBPL11 WASHC2A NDRG3 SART1 ADD2 AHCTF1 OTUD4 TRPM4 CD2BP2 SIK3 VIPAS39 THOC5 WDR7 PALM2AKAP2 SLC16A14
C2CD2L SSC5D UGGT2 ATXN2L HAL SPIRE2 PAK1 TERF2IP AKTIP TRIM65 BCL10 C2CD5 LIMK1 SH2D3C GNE CCNY DSPP EIF3C CADM3 RAPH1 LRRC4B ALDH1A2 CCNYL2 HDGF AFG3L2
TENM1 FKBP4 NCK2 PCBP2 EIF4G2 MYH9 GPHN ANKHD1 NUBPL ANO8 KIAA0586 PEX19 SPTBN2 GMIP SART3 DCX FIP1L1 ALKBH7 MPP3 ZNF707 EPHB6 RSL1D1 NAV2 FCAMR RAD9B
ATF6 BCLAF1 RNF223 CHUK RC3H2 TTC3 POGZ NAP1L4 CRMP1 SPATA31D3 HTATSF1 USP11 REP15 LAMC3 NYNRIN PCDH9 RUBCN FAM131B TMPRSS9 BAD BSN FAM110A SNX30 KANSL1L INSYN2A
ST6GALNAC1 BRSK2 EIF2A DNAJC5 AGAP1 DARS1 THRAP3 RTN3 PTGES3 SKOR2 SCRIB CUL3 JPT1 HMGXB4 ABLIM1 PSG1 BAZ2B CBX5 SHTN1 KCND2 AFP NT5C1B ASPSCR1 ARMCX4 DPPA4
SF3B1 PCCB MICU1 ADARB1 ANKS1A BRAF SORT1 VCAM1 IGLL1 ABI3BP ARG2 SGIP1 SRSF12 ZNF326 DPYSL2 ILF3 FNBP1L ATP8B1 TUBA1C TBC1D22B SPTBN1 RORB RELCH HCN4 MARCKSL1
ZNF750 RBM26 PHRF1 SAFB2 SRRM4 ANK3 MAP2 DMTN MPRIP FBXW12 RFPL1 ZFP91 NFATC2 FKBP15 FAM117B PDS5B CPS1 ZNF768 DYNC1I1 RIMS2 PI4KB GFPT2 UBXN1 BCAS3 NUP155
ACLY LSM14A CDR2L TBC1D2B GAS2L3 SYNRG PPP3CC GARS1 LASP1 MVD EPB41L1 PSG7 MYOZ1 WDR35 SUFU HNRNPK ITPR1 SLC25A22 MIOS ARHGEF2 MTCL3 CCDC188 VDAC2 GON4L NPM1
DLL3 HNRNPA1L2 CCDC86 AFAP1 FRY PLCD1 ATP2B1 TRIOBP NADK2 STT3B CASK F8 PAXBP1 PMM1 TTN NPAT SHC1 IGF2BP2 RTN4 CMYA5 SH3PXD2A HSP90B2P PCM1 TIPARP TAS2R36
MAST1 NTNG1 MARK3 HELQ STX18 METTL2B LARP1 SV2B SRRM1 DCHS1 RFPL4AL1 EPC2 CNTNAP3C RPS3 CLCA2 CEP350 OXR1 SYT3 PRR36 PPIP5K2 IQGAP1 SUDS3 TAS2R50 MAGI2 INF2
CASC3 ELF4 MAP7D1 GUCY2C CACNA2D1 PABIR1 ELFN1 WASF3 L1TD1 CAPRIN2 FLNC ATXN7L3B KMT2D MGRN1 NCOA2 AGFG1 ADAM29 MRPL2 CC2D2A FAM161B RETREG3 GPATCH3 PWWP2A ARHGAP33 HTT
VWA5B2 ARHGAP12 VDAC1 SAMD14 TCEA1 CAMKK2 ITGA7 OGDHL CSTF3 SLC9A1 PVR PCDH8 MLH3 MAP3K12 UBQLN4 AAK1 OGFR ADAM22 IQSEC1 MEF2D NOP58 KCNH7 GTF2I PATL1 PSMD8
GLCCI1 ST18 AMER3 UBXN2B BCR PHACTR3 NHLH2 CEP170 PAK5 MAPK10 ATL1 HSP90AB3P GPD2 SLC38A7 FRMD4A ZNF506 G3BP1 SBF1 CHD4 PBDC1 MAST2 TULP1 IGFBP5 AFAP1L1 DOCK8
SNAP91 KCTD16 NIBAN2 VCPIP1 ARL6IP4 PARP9 CEP170B MED24 ITGA6 MAPK8IP3 PKLR LEMD2 PRKAB1 SF3B2 PTPRS CAVIN3 DYNC1H1 RBM33 CUBN PIK3CG OR10AD1 G3BP2 CCDC92 SIN3A ARHGAP6
PSD RIC1 MAP3K19 ALDOA SZT2 BLTP1 SEPTIN9 SPATA4 CAMSAP3 HNRNPM NDUFS7 TCOF1 TRAPPC10 NPHP3 PPP3CB VPS13B MAP4K5 TRAFD1 SLC4A8 YY1AP1 ABLIM3 ADD1 PAF1 EML1 THYN1
ACSS2 CBX8 RASA1 ARHGAP26 SSRP1 ARHGEF25 HDGFL2 PARN EIF4G3 PDPK1 NELFE THSD7B WNK2 ZMYND8 EPB41L4A TAS2R33 ERC1 TUT4 EVL OSBPL5 CHGA APC MAP4K4 KLC2 CD109
PRKAR2A AVIL TERF2 RNF20 MSH6 CCNYL3 CCDC85A RALGAPA2 MICALL1 PDE1C PNISR PRPF38B NOS3 HABP4 N4BP3 SYDE1 CAMKV PHF10 GTF2F1 HDAC4 PIK3R5 IGBP1C HNRNPH1 LAIR2 GPRIN3
PCSK1 MLF2 HMGN1 APBA1 OSBPL6 NUP160 GRIK5 SORBS1 MATR3 TOPORS SLC12A6 AMOTL2 COPA HNRNPDL GRK5 KPNA3 AMPD2 MAP3K2 EIF3G FAM193A MYH13 SUB1 RALGPS2 USP10 TOP2B
CLASP1 FAM171A2 UHRF2 PRAM1 BRPF1 PAK2 TAS2R19 FOXK2 C2 TANC2 STMN4 ADAT1 H1-2 SMIM13 WDR91 MROH9 RMC1 CEACAM7 SF3A1 TFPT CEP85L PPID DCLK3 AFDN SPECC1
TMEM245 SAMD3 UNCX ADGRG1 ADAM12 ATP1A3 ARGLU1 PRRC2B PDE4B DMWD KCNQ2 EPHB2 SEMA6D PTPN23 GIMAP8 TRIM33 EMD CLASP2 TTLL3 TRIM2 FARP1 EPSTI1 ARMCX2 TSC2 SCCPDH
ZNF318 SLC35G2 AP3D1 ARHGAP35 EDRF1 PGM1 RETREG2 BUD13 TLR1 HOMER3 CLK1 RAB39A PML PAK3 DHX57 HAGH TNR TMEM163 STMN3 HCN2 RFX7 CDH11 DAPK1 MICAL3 MACO1
CTIF CYP1A1 CBX1 RFTN1 ARFGEF3 ARHGAP5 KIDINS220 F2RL3 KLHL11 NEK1 SCNN1G CCDC88A PSD2 NDC1 UBAP2L RIMS3 ACOD1 ABCF1 MARK1 PPME1 MCRIP1 ASAP1 RABL6 MECP2 ZNF735
PPP4R3B STAC2 PHIP VPS26B LMNB2 HSD11B1 SSH2 CEACAM6 BRAP TRIP11 PEX5 SON FUBP1 CNGB1 RPS27A RAD23B ABCC2 SRSF7 STX1B DMXL1 ALOX12 GBF1 HNRNPU FBXO41 SEPTIN2
DST SEMA4C MALRD1 COIL UTP14A TAB3 ECT2 ANKFY1 NSFL1C YTHDF1 ABCC6 ARHGEF16 NGFR UNC13B WDR47 CRYBG3 RELT IGLL5 PDE4DIP LRFN1 NUDT22 HNRNPA3 PDPK2P IDH2 EBAG9
CRTC1 TENM3 DACH1 DTWD2 CWC27 RPL37 CTNND2 SYT1 ATG4B SCFD1 HLCS PGM3 PEBP4 SAMD5 USP5 NUMB KCNH2 CAMSAP1 ASPH SOX11 PSG8 KAZN CCDC97 TLE3 SH3KBP1
PPP1R2 NEBL WIPF2 CSNK1A1 MAP3K14 SERPINA9 AP1M2 EIF4ENIF1 NBAS KIAA0408 UBA1 DBNL WIPI2 SCN9A ZNF185 ALKBH4 CHD3 GPRIN1 PAFAH1B2 PARP1 TAC1 DAB2IP CDH10 PCDH7 BMAL1
AKAP5 PIPOX CYFIP1 SH3BP4 CACNA1C PSMA3 CLIP2 SALL3 WIZ TRIP12 CCDC136 MPHOSPH9 ZNF692 TPI1 RFPL4A OR2AK2 PACS1 DTD1 UBE2O ASPM TBC1D10B FSD1 SYNE1 NUP153 TLE5
RTN1 NAV1 TRAPPC8 CEBPE DYRK1B DPEP2 ERO1B TSC22D2 MAPRE3 CNN3 RFPL3 SHISAL2A ARFGAP1 CLNS1A CEACAM5 TMCC1 NTPCR HMGCS1 LAIR1 ATP2B2 CCDC186 HCFC1 FRMPD2B MEP1B SAMD1
ZNF486 KIAA1210 NUP188 SRGAP3 ACADVL CTNND1 NOP56 MED13L BAALC PHLDB1 TPPP MAPRE1 GGN USP47 LUZP1 GIT1 SLAIN2 TMEM132E SCAPER CHMP6 LRPPRC PLEC LMTK2 GPATCH4 SHANK3
ZKSCAN1 LAMB3 PROB1 IGHMBP2 MAP1S ANAPC7 BZW1 CNKSR2 NISCH PRP4K PELP1 FMNL2 DLG5 DOT1L EGFLAM EPRS1 DDX54 CXCR4 PDAP1 ZFP64 FAM185A BRD3 ZNF618 OGA MINDY1
CEACAM1 HMCN1 IPO5 CLPX MAP3K21 HACD3 FRK RIC8A BST1 TNPO2 ARID2 NEDD4L CNP GRIN3B RBM6 APOB COPRS SP4 TET1 ZMYM2 BAZ1B ALMS1 TEX2 PSG3 USP31
DACT3 PPP2R5D PHC3 S100A13 CCDC40 CDC42EP4 WDHD1 PTPN12 FLT4 PALLD AKT1 PNKP NCOA6 HNRNPUL1 PRPSAP2 FGD1 MRPS16 TMX2 EXOC1 WDR90 URB1 XRN2 GPR137C IGF2R FBXO42
PXN NEB TAL1 RPLP0 CDS2 SLC39A6 CGN CEP44 GSK3B ZNF722 TRA2B BTBD16 PNN DCLK1 PCDH1 PGBD5 FAM76B RCOR2 LRRC32 ADCY9 COL5A3 ZFYVE16 ECPAS TOM1 RYR1
HNRNPA1L3 IRF2BPL CACNA1B WDR11 CROCC RPS28 MTR HSPD1 ATP5F1B IFIH1 UNC45A PLPPR1 EPB41L3 STK26 PARD6A LAMTOR1 ATG2B CCDC171 KIF21B MYO5A SEC31A PKP3 USP7 IGF2BP1 ADGRL3
DYTN CTPS2 GATAD2A ATP8A1 CCNL1 EMILIN3 FEZ1 PLCB1 RSF1 ARHGAP39 PLEKHA5 ANP32D BCL9 RPS10 TTC21A MCHR1 TACC2 TCEAL3 RPL14 RFPL2 PPP1R2B BAZ2A AKAP6 PIWIL1 ACACA
CLN3 DCLK2 ESYT1 DPYSL5 SMN1 HFE VIM TMEM11 NCOR1 NRIP1 STRIP1 DCBLD2 RUFY3 ARVCF RBL2 MYADM PIP4P2 FHDC1 SLITRK6 RRBP1 PIMREG CELSR3 PARD3B FAT2 PSIP1
PDS5A HSF2BP ARID3A WDR77 KIF20A AP2A1 MTUS2 CTTN TSHZ3 SCG2 ARAF MPP2 WNK1 TGM6 ACTR3 CD93 CHGB ALDOB CAMK2G RPLP2 RIMS1 SPEF2 GPR107 SYN3 ZFAND4
TCEAL5 WNK3 RAB2B NT5C1A ATP8A2 CCNK ATL2 RSRC2 RGS3 GAB4 AK8 NUMBL PRKACA BCOR MTSS1 RAI1 DUSP28 PI4KA BAG6 TMEM116 KIF4B TTC7B IER2 UBE4B TSC22D1
PPP1R12A TRIM28 ASXL3 ADGRG6 KCTD8 ZNF638 GYS1 CFAP54 PDSS2 KCTD12 KDM1B EIF3CL SKIC2 PGRMC2 SMC2 SEC62 TLE4 SLC1A4 PPFIA2 UCHL3 DYSF NSUN2 H1-10 SEC22B PLPP6
PTPN2 CDK17 EXT1 BABAM1 ARHGAP25 IKBKG ZFR GPRASP2 SRSF10 ZNF469 PALM3 TAF9B PPP1R2P1 IRS2 BASP1 USP9X CCNYL1 PA2G4 PPP1R18 NT5DC1 MBP GAK RALY TPD52L1 IDUA
MDN1 XKR4 BRSK1 RAB3GAP1 OSBPL8 RAB12 GRIP1 RGS4 SYN2 ARHGAP4 FLNB SMAP2 TLN2 PALM SVIL NEO1 RMDN3 DNM3 AP1S1 PRKCI TSC1 SRSF5 ARPC5 AP3B2 KCNB2
CHRNB3 NAV3 BHLHA15 HMCES CCDC43 HNRNPD MADD CAB39 EMILIN2 KIF11 PLEKHO1 ZNF316 CXADR HMGA1 MYO18A USP24 EIF2AK3 CSNK1E TRIM67 RBM17 TJP1 ARMC2 TTC33 IRX5 AKAP4
MAST4 TPTEP2-CSNK1E DDX52 GTF3C1 IRAK1BP1 ANKRD35 MYO9B VAC14 MFAP1 EFNB3 TNIK FBLN5 HELZ MAP2K4 CAP1 ABHD8 ELL2 ABL1 MEPCE USP8 LCT PIKFYVE DNM1 SSB SLK
CARMIL2 PIK3CD CNOT2 SMN2 GNL1 LYSMD1 EFCAB3 CRACD LYRM1 KIF2A FAM219A STAT1 CCM2 KAT7 CHD1L FAM169A MAPRE2 SRCIN1 RAPGEF6 SEC23IP PRPF40A CTR9 MST1R IRF2BP1 WDR44
RBBP6 UBR4 GAP43 KTN1 PTMS NRBP2 PILRB GPR155 PRKRA ZFP37 INA L1CAM CTTNBP2NL XKR7 KIAA0930 AQP12A CPEB4 FAM110C SPAG9 MVB12B RAB3GAP2 CHP2 CST9 KCMF1 DOCK6
PCDHGA11 MAP6 NHLRC2 NRBP1 TIAM1 BTG4 TAS2R46 WASHC2C PWP1 SRSF11 CENPC FNTA TOP2A IARS1 CST9L CRABP1 COPB2 CHAT ELAVL1 CC2D1A TRIM36 GPA33 NIPBL SMARCC1 MCM8
ABI1 API5 ARID1A MYH14 SETDB1 SPINDOC SMC3 NRDC MAGI3 STAU2 RPTOR UCP3 KSR1 AXIN1 PITX1 NDRG2 KIF4A PJA2 PACRGL USP42 NEFH TRAP1 MARCKS GAB2 UBE3B
RAD23A LRBA SNTB2 TUBB CASKIN1 RPRD2 CDT1 NCAM1 ZSWIM8 REV3L NDRG4 PLEKHH2 CDKN1B APEH DDX21 BORCS5 CXXC1 STRN3 SHROOM2 PLCL1 FSD1L PALB2 LIPE VPS13D YLPM1
ABCB10 NACAD NES RABGAP1 FAM110B CDKL5 ITGA1 UBXN7 HECW1 HSPA12A SACS ATP13A4 ARHGAP9 ST13 EML4 CBLB NF1 AGBL4 ENO1 DDX51 EYA1 PRPF3 SRPK1 ABCG2 HPSE2
PIK3C2G ZNF579 CCDC187 ONECUT1 PBRM1 LAMB1 LRRC7 RAB11B HSP90AB1 OSBPL10 SSBP2 ZDHHC5 FAT4 CHRNA4 CCDC93 ZNF106 PARP6 PSD3 TRAK1 PJA1 TEFM ZPR1 DNM1L ABI2 TMEM74B
BTBD3 CAGE1 ARHGAP17 XRCC1 POLR2A ANKHD1-EIF4EBP3 PRRT2 GPSM1 SLTM HMGCR GPR101 RANBP10 LMNA NUFIP2 FBXW9 CUL4B MPHOSPH8 CNTN5 CDH8 ATF7IP IARS2 SF1 MINK1 SCAF1 DGCR8
BMPR2 SCML2 HYCC2 ALKBH5 HEATR6 ATRX RREB1 VPS50 DDI2 SNRNP200 F12 NFKB1 KNDC1 SNX27 RB1CC1 DENND4C ITSN1 MRPL47 WDR19 IPO11 TBL2 NYX NBEA NDRG1 TAS2R43
IWS1 SZRD1 MAK16 H1-0 GSK3A PLXNA1 EI24 AQP12B TAS2R20 FXR1 LGALSL PSG6 RP1L1 SRSF2 MTMR3 PODXL HERC1 RGS12 CDH6 KCNT2 ZNRF1 PGM2L1 DHPS CEP295 SUGP2
FAM186A NR2E3 PKM DNASE1 FHOD3 SNRNP70 TICRR EVC WAPL JAKMIP3 VWA8 PHF2 ATXN2 SLC16A1 KHSRP ANP32B KLHDC10 NMD3 NSD1 SPEN CLEC5A TSR1 SOBP CYLD KIAA1191
FMNL1 RALGAPA1 TAGLN3 PTCD2 WDR55 CPLANE1 TTC9C TP53BP1 AKAP12 PTPN9 LATS1 RAB4B ZNF622 KIAA1328 CEP128 NEK2 HECTD1 WDR20 VPS26A SIRT2 R3HDM1 DENR ATN1 SLC2A13 CD276
SYT4 SHANK2 STXBP1 VAMP4 ABL2 PFN2 DMC1 PPP6R1 SPIDR ARFGEF2 SEPTIN6 KIF1A ST13P5 USP14 DNAJC12 USP15 MEF2A CLVS2 SPTBN4 ZC2HC1A FGF14 YBX1 PCLO SMARCC2 TBC1D22A
CBX3 USP40 ADGRG2 ERBIN CEND1 RBMX CAPN12 MEX3A SNX4 CDC20 DYNC1LI1 SUSD5 DLGAP4 DOCK4 HNRNPCL1 SOS1 GAL RAB8B HECTD4 HNRNPC KRI1 PCDH15 PCF11 CTNNA2 SEPTIN7
EIF4B CERT1 FAM171A1 MACF1 OPTN GCKR MRTFA ENAH CAMK2B SPCS2 HGSNAT IRX1 AFTPH DTNA BCL2L13 NLRC5 FAM120C TFE3 ZNF428 PITHD1 NECTIN1 PSMD1 NEMF CRKL CKAP5
THBS2 GAPVD1 PEAK1 PRKAR2B SFXN4 TRIO EPS15L1 MORC2 MYL12A RUNDC3A CDK13 CBARP TAS2R30 INPP5E COL27A1 ZFHX4 PPP1R7 PSMA5 EHBP1 KLC1 ZNRF2 CCDC120 SNCAIP PPIG PDHA1
MTMR7 RABEP1 HELZ2 CCDC6 BCLAF3 UNC13D MAP1A PRKCE NAA10 SPATS2 PRKAA1 PSG9 REPS1 GPATCH1 SYNJ1 CKAP4 RPS14 SIPA1L2 ASAP2 AP1G2 XPO1 MON1A BRIP1 HNRNPA1 POP1
KMT2A OSBP RIMBP2 SHANK1 UBQLN1 RGS7 PLEKHA6 SPOCD1 STXBP5 WDR37 ELK4 GPATCH8 FGF3 AKAP17A STMN2 PCDHGA8 DLG4 MVP ACACB TRIM46 CAP2 DENND1A SLC39A10 DGKZ AKAP17BP
NOPCHAP1 ADD3 PKD1L2 CEP290 NOVA1 PKN1 TCP1 ATP10D ARMCX5-GPRASP2 ELF2 INPP4A ANK2 KIF21A MIXL1 ODF2 REM2 ANKIB1 SMARCA5 FNDC3A SGTA ZZEF1 SV2A AHNAK2 ZRANB2 GPM6A
PHACTR4 OPHN1 RAP1GAP NEFL CEP120 COPG2 TAS2R45 DHX8 CEP41 PLXNA2 REEP1 ZNF275 FAM53A ANAPC5 CHD2 SPSB1 TMPO CTNNA1 CNTNAP3 FASN EFCAB6 ZC3H4 ARHGEF18 SMC4 ZC3H18
MET EHD1 ABTB3 RAPGEF1 MUC5AC LRRFIP2 JPH3 DDX3X PPHLN1 MYG1 PRCC SPTAN1 RANBP2 MAPT SACK1B DISP2 TP53I11 DKC1 TMX1 SORBS2 ZNF532 ARHGAP21 RNF214 HAUS6 HS6ST2
SYCP1 PKN2 PDE9A SPRYD3 MTMR12 PPM1H RIPOR1 KIAA1143 PI4K2A PAXX GPATCH2L LRIT3 ZNF644 SRSF1 MARK4 GNG3 WDFY3 CHAMP1 GIGYF2 VCL VAPB LIN28A NDST1 CD84 FAM184B
UFD1 DNMBP SIK2 DOCK7 LMTK3 PLCE1 CPD MON1B HHLA1 NRCAM SND1 EFR3B CDK16 EPB41 STK32C EIF5B CLEC16A NYAP2 PACS2 FGF13 NAGK PPFIA3 DYNC1LI2 APBA2 SNED1
TRPV4 MRTFB WASF2 NFAT5 PUM2 CNOT4 ZFYVE19 NONO CADM4 UTP14C DOCK11 CADM1 ARHGAP23 SYMPK CLINT1 IGF2BP3 DDX17 UTY LRCH2 UBFD1 VIRMA SNCG TPD52L2 FXR2 IGBP1
FOXK1 FAM171B SLAMF1 SLC1A2 YEATS2 UNC5C DBN1 WDPCP CNNM3 SEC16A NHERF4
